GO term: cellular response to reactive oxygen species
Species: Nakaseomyces glabratus CBS 138
Database: Gene Ontology annotations
Description: Any process that results in a change in state or activity of a cell (in terms of movement, secretion, enzyme production, gene expression, etc.) as a result of a reactive oxygen species stimulus. Reactive oxygen species include singlet oxygen, superoxide, and oxygen free radicals.
Identifier: GO:0034614
Synonyms: cellular response to active oxygen species; cellular response to AOS; cellular response to reactive oxidative species; cellular response to reactive oxygen intermediate; cellular response to ROI; cellular response to ROS
Parent terms: is a response to reactive oxygen species; is a cellular response to oxidative stress; is a cellular response to oxygen-containing compound
Child terms with annotated genes: cellular response to hydrogen peroxide (5); cellular response to oxygen radical (5)
Aspect: biological process
Evidence codes: IEA electronic annotation

Genes annotated directly (1):
- TRX2 (thioredoxin TRX2): acts upstream of or within, IEA

Further genes annotated to more specific terms (10):
CAGL0E04356g CAGL0K05813g CTA1 GLR1 GPX2 LYS7 TRR1 TRR2 TSA1 YBP1
